# abnormal otic pigmentation

Organism: Mus musculus (genes given as human orthologs)
Source: Harmonizome dataset MPO Gene-Phenotype Associations
Set type: phenotype
Association: gene-phenotype associations from phenotyping studies of knockout mice
Measurement: association by various assays depending on phenotype

any anomaly in the pigment or pigment-producing cells of the inner ear resulting in abnormal melanoblast numbers, distribution, or pigment during development (Mammalian Phenotype Ontology, MP_0009390)

Genes (8):
- EDNRB (endothelin receptor type B)
- FAS (Fas cell surface death receptor)
- KIT (KIT proto-oncogene, receptor tyrosine kinase)
- MITF (melanocyte inducing transcription factor)
- NDP (norrin cystine knot growth factor NDP)
- S1PR2 (sphingosine-1-phosphate receptor 2)
- SLC26A4 (solute carrier family 26 member 4)
- TYRP1 (tyrosinase related protein 1)

Link: http://www.informatics.jax.org/searches/Phat.cgi?id=MP:0009390
